hsa-miR-367-3p
Homo sapiens, DIANA-TarBase v9

Targets supported by Chimeric fragments (6):
ARL5B, IRF2BP2, PTP4A1, QSER1, STC1, TIMM17A

Targets supported by Chimeric fragments, PAR-CLIP (2):
- MDM2 (MDM2 proto-oncogene)
- YOD1 (YOD1 deubiquitinase)

Targets supported by HITS-CLIP (176):
RWDD4, CBLB, RAD21, XRN1, KIF5B, ANKIB1, OGFOD1, DPY19L3, ZNF644, DCX, ICE1, CSRP2, LDLRAD4, IVNS1ABP, DKK3, PRR36, NNAT, HECTD1, BSN, SLC26A2, MAPRE2, MFHAS1, UNC5D, USP31, GNAI2,
STMN2, DISP1, PLPPR4, TRIO, BAZ2B, RAC1, RGL1, PDZD2, FUBP1, NBEA, MTMR4, TSPYL4, MAST2, PRUNE1, MN1, IGF1R, KALRN, AFF3, SPECC1L-ADORA2A, ANKRD17, EXOC5, DSEL, NOS1AP, SGK3, PCBP1,
RBM22, MAP3K9, FJX1, PIK3CB, ODC1, SESTD1, PITPNM2, MAP2K6, PSMC6, GATAD2B, MIA3, KRIT1, MPDZ, PSIP1, SPECC1L, RSBN1, KLHL11, CRACD, MAT2A, RB1CC1, LMNB1, MFSD6, ELP3, MAP4K5, MARF1,
RAPGEF3, ZNRF2, DOCK9, POU2F1, ZFYVE21, KCNA6, RAB3C, KATNIP, AFDN, GNA13, FASN, MACF1, LOC122539214, PTEN, SMC6, GNAI3, RNF168, DMD, CASD1, LONRF1, AZI2, CCSAP, C3orf18, ELAVL2, KMT5B,
DROSHA, DLST, PDIA6, MARCKS, SLC4A7, LRP8, C6orf62, TMEM132A, FMN2, DOCK4, LMBR1L, CHM, HCFC1, LDB1, HIPK2, EXOC8, PTPRO, PGM2L1, RAP1B, SP4, MSMO1, CHMP3, LRRC8D, RNF182, ACSL3,
NCAM1, ZEB2, AMER2, SNN, IRS1, RGS17, CCDC88A, GPM6A, ST8SIA2, KIAA0232, CBX5, SHB, FAM117B, NPRL3, EEPD1, SALL1, MARCHF4, TECPR2, TNFRSF10B, NAB1, GNG4, ZBTB18, NLGN2, ID4, NAT16,
SRPK2, SMURF1, YIPF5, IPO5, HSPG2, TRMT6, MYCBP2, HYOU1, IGIP, TNKS2, ZNF804A, RTRAF, IBTK, FAM120A, FNIP2, FYN, TRIM26, FAM76A, ZCCHC14, CADM2, PTPRG, TGFBR1, NFIX, TNPO1, OSBPL8,
NYAP2

Targets supported by HITS-CLIP, PAR-CLIP (20):
- WDFY3 (WD repeat and FYVE domain containing 3)
- E2F3 (E2F transcription factor 3)
- IKZF4 (IKAROS family zinc finger 4)
- TEF (TEF transcription factor, PAR bZIP family member)
- PTPRJ (protein tyrosine phosphatase receptor type J)
- DBT (dihydrolipoamide branched chain transacylase E2)
- SOCS5 (suppressor of cytokine signaling 5)
- MYO5A (myosin VA)
- HIVEP1 (HIVEP zinc finger 1)
- ITM2B (integral membrane protein 2B)
- VIM (vimentin)
- ST6GAL2 (ST6 beta-galactoside alpha-2,6-sialyltransferase 2)
- SOX4 (SRY-box transcription factor 4)
- FOXN2 (forkhead box N2)
- SNX18 (sorting nexin 18)
- BLTP1 (bridge-like lipid transfer protein family member 1)
- SOX11 (SRY-box transcription factor 11)
- FHIP2A (FHF complex subunit HOOK interacting protein 2A)
- JARID2 (jumonji and AT-rich interaction domain containing 2)
- G3BP2 (G3BP stress granule assembly factor 2)

Targets supported by PAR-CLIP (216):
AASDHPPT, ABCF2, ABHD17C, AFF4, ANKRD13C, ANKRD50, ANP32E, AP1G1, APP, APPL1, ARF4, ASPM, ATP1B1, ATP6V1H, ATRX, AZIN1, BABAM2, BCL11B, BRAF, BTG2, C19orf12, C21orf91, CBR4, CCSER2, CDC16,
CDK5R1, CDKN1B, CELF1, CELF2, CEP104, CFAP97, CHRNA10, CHRNG, CLTA, CNOT1, COPS6, COX8A, CTBP2, CUX1, CUZD1, CXADR, DAPK1, DCAF6, DCAF8, DDX47, DDX6, DENND4B, DHX15, DMXL1, DNAJB9,
DNMT3B, DSC2, DUSP5, DYNC1LI2, EFR3B, EIF4G2, EPB41L4B, EPG5, ERGIC2, EVI5, FAM110C, FAM171B, FBXL20, FBXW7, FERMT2, FGF2, FMR1, FNDC3B, FNIP1, FOXN3, FTH1, FUS, G2E3, GDF11, GHR,
GLYR1, GOLGA3, GPBP1L1, GSK3B, GTF2A1, GTF2E2, HAPSTR1, HAS2, HIPK3, HMX3, HSPA4, HUWE1, HYCC2, IFNAR2, ITGA6, ITM2A, JADE1, KAT7, KIF1C, KLHDC10, LATS1, LATS2, LCOR, LRRC58, MAD2L1,
MAN1A1, MAN2A1, MARCHF6, MBTD1, MCM2, MIER3, MRC2, MRE11, MTDH, MTFMT, MTMR9, MTPAP, MYCBP, MYCN, MYO1B, NCOA2, NFIB, OSBP, PAICS, PAPOLA, PAPSS2, PAWR, PAXIP1, PCGF3, PCMTD1,
PCYT1B, PDCD6IP, PHLPP2, PIP5K1C, PITPNA, PKDCC, PLEKHA1, PLEKHB2, PLPP1, PMEPA1, PNISR, PPP1R37, PRDM15, PTAR1, PTPN12, PTPN14, RAB12, RAB14, RAB8B, RABGAP1L, RBFOX2, RBPJ, RGS3, RIMKLA, RNF103,
RNF141, RNF38, RORA, RRN3, SEMA3A, SF3B1, SHISA6, SIRT1, SLC16A10, SLC25A32, SLC29A4, SLC30A1, SLC32A1, SLC39A10, SLC4A8, SLC7A1, SLC9A7, SNX13, SOCS6, SPINT2, SRPRA, STX17, SYT1, SZRD1, TAF15,
TANC2, TBL1XR1, TEAD1, TENT4A, TGIF1, TLN1, TNRC6A, TNRC6B, TOB1, TRAM2, TRAPPC13, TRIM36, TRMT10C, UBE2W, UBE2Z, UBTD2, UGP2, UNKL, USP44, VANGL1, VASH2, VCL, VCP, VEZT, WASL,
WDR36, YIPF4, ZBTB46, ZBTB5, ZFTA, ZNF148, ZNF184, ZNF214, ZNF24, ZNF292, ZNF483, ZNF790, ZNF793, ZNF827, ZNF90, ZSCAN12
